# sphingomyelin biosynthetic process

Organism: Mus musculus
Source: Gene Ontology annotations
Aspect: biological process
Evidence codes: IBA biological aspect of ancestor; IDA direct assay; IEA electronic annotation; IMP mutant phenotype; ISA sequence alignment; ISO sequence orthology; ISS sequence or structural similarity; NAS non-traceable author statement

The chemical reactions and pathways resulting in the formation of sphingomyelin, N-acyl-4-sphingenyl-1-O-phosphorylcholine.

Genes annotated directly (8):
- Abca8a (ATP-binding cassette, sub-family A member 8a): involved in, ISS; ISO
- Abca8b (ATP-binding cassette, sub-family A member 8b): involved in, ISS; IEA; ISO
- Pemt (phosphatidylethanolamine N-methyltransferase): acts upstream of or within, IMP (occurs in liver) PMID:25667419
- Samd8 (sterile alpha motif domain containing 8): involved in, NAS PMID:14685263
- Sgms1 (sphingomyelin synthase 1): involved in, IMP PMID:27892528; IBA; IEA; ISO; 1 more
- Sgms2 (sphingomyelin synthase 2): acts upstream of or within, IMP PMID:25667419 | involved in, IMP PMID:27892528; IBA; IEA; ISO; 1 more
- Sptlc1 (serine palmitoyltransferase, long chain base subunit 1): acts upstream of or within, IMP PMID:16216550; ISA PMID:9405408 | involved in, IDA PMID:26301690; IEA; ISO
- Sptlc2 (serine palmitoyltransferase, long chain base subunit 2): acts upstream of or within, IMP PMID:16216550 | involved in, IEA; ISO

Genes annotated directly: involved in, ISO (4):
Cert1, Degs1, Degs1l, Gm6993

Genes annotated directly: involved in, IEA; ISO (7):
- Cers1 (ceramide synthase 1)
- Cers4 (ceramide synthase 4)
- Cers5 (ceramide synthase 5)
- Kdsr (3-ketodihydrosphingosine reductase)
- Osbp (oxysterol binding protein)
- Sptssa (serine palmitoyltransferase, small subunit A)
- Vapa (vesicle-associated membrane protein, associated protein A)

Identifier: GO:0006686
Synonyms: sphingomyelin anabolism; sphingomyelin biosynthesis; sphingomyelin formation; sphingomyelin synthesis
Parent terms: is a sphingomyelin metabolic process; is a phospholipid biosynthetic process; is a sphingolipid biosynthetic process
